GO term: NAD+ biosynthetic process
Species: Candidozyma auris
Database: Gene Ontology annotations
Description: The chemical reactions and pathways resulting in the formation of nicotinamide adenine dinucleotide (NAD+), a coenzyme that interconverts with its reduced form, NADH, in many redox and catabolic reactions. NAD+ is derived from various sources including vitamin B3.
Identifier: GO:0009435
Synonyms: NAD (oxidized) biosynthesis; NAD (oxidized) biosynthetic process; NAD (reduced) biosynthesis; NAD (reduced) biosynthetic process; NAD anabolism; NAD biosynthesis
Parent terms: is a purine nucleotide biosynthetic process; is a nicotinamide nucleotide biosynthetic process; is a NAD+ metabolic process
Aspect: biological process
Evidence codes: IEA electronic annotation

Genes annotated directly: acts upstream of or within, IEA (9):
- B9J08_000273
- B9J08_001602
- B9J08_001991
- B9J08_002039
- CJI97_000274
- CJI97_001708
- CJI97_002182
- CJI97_003938
- CJI97_005403
